GO term: positive regulation of neutrophil mediated cytotoxicity
Species: Rattus norvegicus
Database: Gene Ontology annotations
Description: Any process that increases the frequency, rate or extent of the directed killing of a target cell by a neutrophil.
Identifier: GO:0070960
Synonyms: positive regulation of neutrophil mediated cell killing; up regulation of neutrophil mediated cytotoxicity; up-regulation of neutrophil mediated cytotoxicity; upregulation of neutrophil mediated cytotoxicity
Parent terms: is a positive regulation of leukocyte mediated cytotoxicity; is a positive regulation of myeloid leukocyte mediated immunity; is a regulation of neutrophil mediated cytotoxicity
Regulates: positively regulates neutrophil mediated cytotoxicity
Aspect: biological process
Evidence codes: IMP mutant phenotype

Genes annotated directly (1):
- Sell (selectin L): involved in, IMP PMID:1717513
